Organism: Mus musculus
Source: Gene Ontology annotations
Aspect: biological process
Evidence codes: IDA direct assay; ISO sequence orthology

Genes annotated directly (2):
- Il1b (interleukin 1 beta): involved in, IDA PMID:15899045; ISO
- Lep (leptin): involved in, IDA PMID:15899045; ISO

Further genes annotated to more specific terms (22):
- Akt1 (Akt serine/threonine kinase 1)
- Arg2 (arginase type II)
- Cav1 (caveolin 1, caveolae protein)
- Cav3 (caveolin 3)
- Cnr1 (cannabinoid receptor 1)
- Cnr2 (cannabinoid receptor 2)
- Ddah1 (dimethylarginine dimethylaminohydrolase 1)
- Esr1 (estrogen receptor 1 (alpha))
- Gch1 (GTP cyclohydrolase 1)
- Gla (galactosidase, alpha)
- Gsk3b
- Hsp90aa1 (heat shock protein 90, alpha (cytosolic), class A member 1)
- Kras (Kras proto-oncogene, GTPase)
- Lypla1 (lysophospholipase 1)
- Nmt1 (N-myristoyltransferase 1)
- Nod1 (nucleotide-binding oligomerization domain containing 1)
- Nos3
- Nosip
- Nostrin
- Ptk2b (PTK2 protein tyrosine kinase 2 beta)
- Tnf (tumor necrosis factor)
- Zdhhc21 (zinc finger, DHHC domain containing 21)

GO term: regulation of nitric-oxide synthase activity
Any process that modulates the activity of the enzyme nitric-oxide synthase.
Identifier: GO:0050999
Synonyms: nitric-oxide synthase regulator; NOS regulator; regulation of NOS activity
Parent terms: is a regulation of oxidoreductase activity
Child terms with annotated genes: positive regulation of nitric-oxide synthase activity (13); negative regulation of nitric-oxide synthase activity (9)
